# NONMMUG043534

Organism: Mus musculus
Source: miEAA, NPInter mature

microRNAs (5):
- mmu-miR-1928
- mmu-miR-582-5p
- mmu-miR-139-5p
- mmu-miR-210-3p
- mmu-miR-874-3p
